# protein-arginine omega-N asymmetric methyltransferase activity

Organism: Saccharomyces cerevisiae S288C
Source: Gene Ontology annotations
Aspect: molecular function
Evidence codes: IDA direct assay; IEA electronic annotation; IMP mutant phenotype

Catalysis of the addition of a second methyl group to methylated peptidyl-arginine. Methylation is on the same terminal nitrogen (omega nitrogen) residue that was previously methylated, resulting in asymmetrical peptidyl-N(omega),N(omega)-dimethylated arginine residues.

Genes annotated directly (1):
- HMT1 (protein-arginine omega-N methyltransferase HMT1): enables, IDA PMID:8647869; IMP PMID:8647869; IEA

Identifier: GO:0035242
Synonyms: protein arginine omega-N asymmetric methylase activity; protein arginine omega-N asymmetric methyltransferase activity
Parent terms: is a protein-arginine N-methyltransferase activity
